Organism: Homo sapiens
Source: DisGeNET, all sources
Class: Congenital Abnormality

Score 0.3 or more (7):
- CCND2 (cyclin D2)
- THAS (thoracoabdominal syndrome)
- SIN3A (SIN3 transcription regulator family member A)
- HYDIN (HYDIN axonemal central pair apparatus protein)
- IFT122 (intraflagellar transport 122)
- CCDC88C (coiled-coil and HOOK domain protein 88C)
- CRPPA (CDP-L-ribitol pyrophosphorylase A)

Disease: Fetal Cerebral Ventriculomegaly
UMLS: C2936718
